cuprous ion binding
Homo sapiens, miEAA, miRPathDB GO Molecular function mature

microRNAs (2):
- hsa-miR-203a-3p
- hsa-miR-5680
